Disease: congenital nonspherocytic hemolytic anemia 9
Species: Rattus norvegicus
Database: Alliance of Genome Resources disease annotations
Description: A congenital nonspherocytic hemolytic anemia that has material basis in hemizygous or heterozygous mutation in the GATA1 gene on chromosome Xp11.
Identifier: DOID:0051008
Synonyms: CNSHA9; HAEADA; Hemolytic Anemia due to Elevated Adenosine Deaminase; Hemolytic Anemia due to Elevated Erythrocyte ADA
Parent terms: is a X-linked recessive disease; is a congenital nonspherocytic hemolytic anemia
Evidence codes: IEA electronic annotation

Associated genes (1):
- Gata1 (GATA binding protein 1): implicated via orthology, IEA based on GATA1 (Hsa)
